GO term: inositol hexakisphosphate phosphatase activity
Species: Mus musculus
Database: Gene Ontology annotations
Description: Catalysis of the reaction: myo-inositol hexakisphosphate + H2O = myo-inositol pentakisphosphate + phosphate.
Identifier: GO:0004446
Parent terms: is a inositol phosphate phosphatase activity
Child terms with annotated genes: inositol hexakisphosphate 4-phosphatase activity (1); inositol hexakisphosphate 3-phosphatase activity (1)
Aspect: molecular function
Evidence codes: IBA biological aspect of ancestor; IEA electronic annotation; ISO sequence orthology; ISS sequence or structural similarity

Genes annotated directly (1):
- Minpp1 (multiple inositol polyphosphate histidine phosphatase 1): enables, ISS; IBA; IEA; ISO
